Organism: Xenopus tropicalis
Source: Gene Ontology annotations
Aspect: biological process
Evidence codes: IBA biological aspect of ancestor

Genes annotated directly (2):
- abcc6 (ATP binding cassette subfamily C member 6): involved in, IBA
- abcc1 (ATP binding cassette subfamily C member 1): involved in, IBA

GO term: glutathione transmembrane transport
A process in which glutathione is transported across a membrane.
Identifier: GO:0034775
Synonyms: glutathione membrane transport; transmembrane glutathione transport
Parent terms: is a glutathione transport; is a tripeptide transmembrane transport
